Organism: Homo sapiens
Source: Enrichr library DisGeNET
Set type: genes associated with a disease
Resource: https://www.disgenet.org

Genes (12):
BABAM1, CD27, CD40LG, DUSP4, FANCD2, IL7, IL7R, MUS81, STAT5A, STAT5B, UHRF1, UNC119

Gene list: IMMUNODEFICIENCY 13
